shn (schnurri)
Drosophila melanogaster, ChIP-Atlas target genes

Method: ChIP-seq peaks within 1 kb of the transcription start site, averaged over public experiments; at most 1,000 genes are listed

Genes ranked by mean peak score (1000):
ORY, Hsp70Ba, Hsp70Bc, Mrp4, ush, shot, CG1146, Pde8, CG12730, Trf2, unc-5, Hsp70Bb, Hsp70Bbb, ftz-f1, cpo, Ten-m, CG13917, tai, mura, grp, elB, Nost, tsh, blot, CG31522,
bun, dnc, CG3939, scyl, shep, a, Rac2, fng, olf413, Sfp26Ad, Gpdh1, disco-r, Jupiter, caps, fz2, fz, CG6006, MFS10, CG17834, GstE12, dve, Moe, msi, aralar1, spri,
Tet, 18w, lola, apt, noc, Dscam1, wit, fray, bnl, CrebA, CG4496, mam, Pgk, Bacc, ttk, Nt5b, dsx, Tlk, Adk3, CG4733, CG32115, sd, PGRP-LE, ps, CG12768,
sesB, CG9932, Glyp, Hsp70Ab, Hsp70Aa, disco, CG1090, nub, Ntan1, CG10433, Reg-5, dome, Ubqn, RpL7-like, JhI-21, CG34164, brk, trol, CG32369, Indy, RhoGAP71E, Pdk1, CG7656, Mettl3, KrT95D,
srp, mub, Ugt302C1, Gdap2, hwt, how, inv, E23, RhoL, Hr3, Eip74EF, CG46321, sty, Rgl, Dsp1, CG9921, Cph, CG3091, Tob, tei, CG11629, Sema1a, TP53INP, IP3K2, CG1764,
yuri, CG3408, Best1, jim, CG7255, CG42673, l(3)80Fg, skd, nrv1, dnr1, wrd, shn, Ets21C, Exn, pnt, CG12896, CG13907, Nadk1a, osa, Elp6, NFAT, Dic1, lbe, Pp2B-14D, dally,
Oatp74D, CG6333, CG31145, zfh1, Fmr1, rgn, CG15909, CHES-1-like, RhoGAP18B, Gpo1, RpL38, CG4267, Hr4, Cyt-c-d, CG31808, Pvf2, Pdp1, Thor, CG15211, sqz, by, CG5151, Obp18a, Cka, pk,
CG12828, Mct1, CG14053, Chsy, Mef2, Ste12DOR, eIF1A, Vps39, CG43341, ptc, Treh, Fkbp14, CG46395, CG14253, Men, Hers, speck, CG32264, CG8034, bol, Tm1, trx, Pino, Hsp110, CG31998,
gro, Hr38, Atg1, Tret1-1, Plp, Or71a, fs(1)Yb, ap, CG2701, Rala, fs(1)h, CHKov1, CG31038, mthl5, mtTFB1, Ccdc56, CG11658, pum, wun, CG11883, Atpalpha, PRL-1, CG46309, moody, Amun,
CG31523, CG13506, CG5953, Glut4EF, Gadd45, CG2747, Myc, Bcat, CG1142, bab2, CG17544, lolal, Ppcs, ckn, raw, CG3638, tara, Dgk, rdx, Nuak, Ssdp, CG7985, CG12290, Ten-a, AdamTS-A,
gce, RanBPM, Pka-R2, CG12128, Toll-7, RpL15, CG2924, Galphai, CAHbeta, Larp4B, CG9360, Sox14, E2f1, tna, mirr, Syp, sgg, wnd, KP78b, KP78a, glec, CG7694, aop, elav, cnc,
mtgo, puc, Mnr, ppk29, eEF5, Gyc76C, CG42637, trbl, Vha16-1, HmgD, GstD1, tio, CG6163, grn, Gyf, Imp, CG42674, eIF4E1, Eip75B, mfas, knrl, larp, Mnt, Mec2, wech,
l(1)G0469, Prp16, btd, corto, tacc, soti, ct, CG9171, RNASEK, Mob2, Hex-A, CG40228, SNF4Agamma, stwl, CG3919, FER, Rcd2, CG10962, dikar, CycE, Fer2LCH, ebd1, Tsp42Ea, Lim1, CG30159,
pxb, out, mRpL53, CG6126, CG33155, CG31287, AGO1, raskol, egr, CG8173, klu, 14-3-3zeta, Ip6k, sm, Rtnl1, psq, Polr1D, HDAC6, CG9114, foxo, CG5455, Traf4, IP3K1, Ypel, pes,
eRF1, Trl, LpR2, Cdc14, olf186-M, GC, CG13928, CG46306, CG13004, chic, Adss, numb, TM4SF, Btk, Prps, REPTOR, Ptpmeg2, Scsalpha2, Dys, CG6106, Gyg, sqh, dtn, Mmp1, CG14450,
CG11367, emc, Vps33B, RpL41, NaCP60E, Fur1, rdgA, rau, bi, CG43255, omd, flfl, fbp, ctrip, Su(z)2, p53, for, MP1, Gr94a, Flo2, E(spl)m3-HLH, CG32590, CG9674, Akap200, RnpS1,
Prx6b, CG11825, InR, l(3)80Fj, E5, sqd, CG13895, CG2865, Spn42Da, CG5004, CG18135, bru2, Top1, Pvf1, Vha55, Snx3, CenG1A, CG9175, Sam-S, Pak, Cyp1, betaTub60D, stx, ras, par-1,
mei-W68, Zdhhc8, BCL7-like, Samuel, Vps2, Exo84, CG9776, CG14645, CG2059, CG1677, Rab35, esg, alpha-Est10, L, CG5946, CG42788, CG10365, grk, klg, Tpst, TER94, NetA, CG46311, prage, Snx27,
Sin3A, Ilk, Fer1HCH, Trmt112, UbcE2H, vri, smp-30, lawc, jvl, Glo1, Orct2, CG42507, Mbs, rut, LanB2, spz, Ste:CG33247, Ste:CG33243, Ste:CG33239, Ste:CG33237, Ste:CG33236, Cerk, CG3164, RhoGAPp190, CG5644,
peb, mor, mbl, cu, Hel89B, CG7458, CG46467, mts, Rack1, CG32512, fog, CG33791, CG18170, CG12104, tkv, nanos, dbr, Sec24CD, CG6231, CG11779, CG13631, ATP8B, fry, CG16717, rho,
mys, mamo, Nedd4, Msp300, sbb, Ctps, CG45071, Dhit, GstS1, gish, hppy, Abl, Prx6c, chas, Myd88, Galphaf, cora, CaMKII, CG17883, CG13117, l(3)neo38, Hsp22, CG4456, CG17486, nkd,
nero, Hph, CG42340, CG3918, CG1910, Or88a, CG12402, rhea, l(1)G0196, RpL7, Ripalpha, Dfd, Alh, Hr39, CG31626, eIF2A, sug, CG33474, pod1, C3G, Tdg, Pur-alpha, spoon, Rtca, CG4199,
Cp190, CG4338, CG17683, lbm, milt, Mhcl, Akt, SPoCk, MED21, CG1907, CG4646, CG4630, CG17059, CG6701, CG7530, stv, kay, Zw, Meltrin, COX7AL2, l(2)gd1, gw, Reps, CG6891, BTBD9,
Atg8a, mrt, dlg1, Pde11, CG8892, CG40045, CG34126, wcy, CG4949, CG32425, Smurf, CG30105, coro, tow, rg, Su(var)2-HP2, Sec61beta, Gs2, CG15465, Tsp86D, SelR, RhoGAP19D, CG1812, Piezo, Acbp1,
crol, RpL10, Acsl, Chc, tamo, lz, M6, CG1628, upd2, nej, cwo, lectin-22C, Su(dx), Spt20, Mcr, Galphao, CG5535, CG12895, Bsg, CG6424, CG46315, dap, ImpL2, mld, stl,
kibra, CycB, chn, Psc, Pits, atl, Wsck, RpL30, Atet, fal, nsl1, kn, chrb, c(3)G, Acyp2, N, CG8306, dod, Pcyt1, CG32313, pdm3, mol, Socs16D, Tep4, Mes2,
Hexo2, ph-d, U2af50, PIG-Q, CG18577, zf30C, Poxm, IntS6, Rtel1, AOX1, CG43051, Vha68-2, Pex16, Pex14, Nmda1, AspRS, E(spl)mbeta-HLH, CG8539, Gbs-70E, hth, Ubr1, Parg, CG43736, CG34376, CG34288,
CG14434, hts, Pax, CalpA, CG13085, Alp12, c12.2, c12.1, l(1)G0320, RpS28b, Kdm2, Vsx2, Sema5c, HisT, RpL21, CkIalpha, Boot, CG3548, ATPsynF, cnn, Golgin97, SK, beta-Man, Tim17b, PhKgamma,
pico, Nup205, CG45428, CG11226, Pex11, CG8320, CG8314, tea, dx, RpL7A, CG1513, kek5, ham, Ugt316A1, Sfxn2, Ptx1, PAN3, D2hgdh, CG32486, sws, tou, Gmap, upd3, pAbp, CG8468,
Naglu, dlt, daw, alpha-Spec, Cdc37, bbg, Mpcp2, CG43246, CG31729, Bx, Sxl, rtv, Dlic, pzg, bdg, Vti1b, Vha100-2, Mur2B, CG12974, SmD3, Oda, Eip63E, mars, drk, tmod,
px, kuz, B4, RpL5, CG17490, yem, Rab7, Ctl2, Epp, wgn, CG14502, CG14411, CG14408, CG13893, l(3)73Ah, CG32163, Ppa, mus101, fru, Drat, Mrgn1, CG8230, sog, miple2, Syx13,
RhoU, Naxe, Lamp1, peo, CG12744, CG43711, CG17528, GEFmeso, CG42697, RpLP2, kek1, fl(2)d, CG6707, CG13339, Tis11, NSD, BOD1, hemo, bin3, ast, S, Rpp20, GstT4, Fatp3, Dh44-R2,
COX6B, CG43210, CG43110, CG33932, CG18809, Mondo, spir, Sh3beta, jing, nclb, CG30016, CG30015, drongo, Idgf3, Tsp42Ee, Tsp42Ed, vlc, Or9a, Neb-cGP, LysX, Aplip1, Esyt2, CkIIbeta, Cftr, tsr,
sei, e(y)3, Rcd-1, Pop1, Mlc-c, SCaMC, wapl, Hrb87F, GstE3, CG17698, B52, Fmo-2, Cortactin, CG2765, AnxB9, whd, betaCOP, RpL23A, CG6966, oc, en, eEF1alpha1, ERp60, CG33144, Ac76E,
RpS20, CG17271, fy, emb, Cam, nrv2, brat, CrebB, sev, unc-4, Cipc, CG10660, CG42709, gpp, mrj, mnb, Ntf-2, CG6574, Tsp42Ef, Phs, CG6287, CG5541, CG40006, RpL11, mthl1,
Sfxn1-3, SNRPG, CG10543, sima, rudhira, mRpL11, alph, Zip102B, Lk6, HtrA2, Gprk1, CG9416, Rnf11, CG31041, CG13252, CG11791, yki, spi, Gpat4, vtd, CG10165, Gdh, CG13970, eyg, botv,
Sirt2, Rbfox1, CG4360, CG15117, CG13124, Phf7, Dad, CG9577, ex, CG3719, CG32813, CG11151, Sar1, SLIRP2, Mkk4, egl, Tg, Glyat, CG13560, mAChR-A, Zmynd8, Mgstl, DCP2, imd, Mapmodulin,
Dp1, CG44838, pyd, pbl, eff, Set2, RpS3A, RpS28a, PlexB, Mgat2, Maf1, CG9436, CG8281, CG1998, Axn, Adgf-A2, Adgf-A, smid, sea, fabp, SMSr, Inos, atos, eIF4H1, cib,
CG9399, CG34015, Lac, Moca-cyp, Gfat2, Cyp4e2, sno, Usp7, RpL34b, REG, Prosap, Pat1, CG8132, ebi, beta-PheRS, CG46412, CG33267, AP-2alpha, Tollo, Socs36E, His4:CG33909, His4:CG33905, His4:CG33903, His4:CG33901, His4:CG33889,
His4:CG33887, His4:CG33885, His4:CG33883, His4:CG31611, His3:CG33866, His3:CG33863, His3:CG33860, His3:CG33857, His3:CG33854, His3:CG33851, His3:CG33848, His3:CG33845, His3:CG33842, His3:CG33839, His3:CG33836, His3:CG33833, His3:CG33815, His3:CG33812, His3:CG33809, His3:CG33806, His3:CG33803, His3:CG31613, CG17681, RpL10Ab, Cln7
